# C20orf7

Organism: Homo sapiens
Source: Enrichr library BioPlex 2017
Set type: proteins that physically interact with the named protein or belong to its complex
Resource: http://bioplex.hms.harvard.edu/

Genes (26):
- AVP (arginine vasopressin)
- RAD51D (RAD51 paralog D)
- PPA2 (inorganic pyrophosphatase 2)
- MRPL21 (mitochondrial ribosomal protein L21)
- FDPS (farnesyl diphosphate synthase)
- NDUFAF8 (NADH:ubiquinone oxidoreductase complex assembly factor 8)
- XRCC2 (X-ray repair cross complementing 2)
- CTH (cystathionine gamma-lyase)
- HBA2 (hemoglobin subunit alpha 2)
- TRMT61B (tRNA methyltransferase 61B)
- HBB (hemoglobin subunit beta)
- NME2P1 (NME2 pseudogene 1)
- MRPL38 (mitochondrial ribosomal protein L38)
- METTL2A (methyltransferase 2A, tRNA N3-cytidine)
- DTX3 (deltex E3 ubiquitin ligase 3)
- MRPL43 (mitochondrial ribosomal protein L43)
- NDUFS3 (NADH:ubiquinone oxidoreductase core subunit S3)
- PPM1E (protein phosphatase, Mg2+/Mn2+ dependent 1E)
- OXLD1 (oxidoreductase like domain containing 1)
- GRPEL2 (GrpE like 2, mitochondrial)
- NDUFS7 (NADH:ubiquinone oxidoreductase core subunit S7)
- CDK5RAP1 (CDK5RAP1 mitochondrial tRNA methylthiotransferase)
- KLHL22 (kelch like family member 22)
- NPPA (natriuretic peptide A)
- NSMF (NMDA receptor synaptonuclear signaling and neuronal migration factor)
- NDUFA10 (NADH:ubiquinone oxidoreductase subunit A10)
